Organism: Mus musculus
Source: Gene Ontology annotations
Aspect: biological process
Evidence codes: IDA direct assay; IMP mutant phenotype; ISO sequence orthology

Genes annotated directly (4):
- Adrb3 (adrenergic receptor, beta 3): involved in, ISO
- Pde5a (phosphodiesterase 5A, cGMP-specific): involved in, IMP PMID:19127022
- Sri (sorcin): involved in, IMP (occurs in myocardium of ventricle) PMID:22326846
- Zc3h12a (zinc finger CCCH type containing 12A): involved in, IDA PMID:21616078

Further genes annotated to more specific terms (2):
Adcy10, Bin1

GO term: negative regulation of cardiac muscle contraction
Any process that stops, prevents, or reduces the frequency, rate or extent of cardiac muscle contraction.
Identifier: GO:0055118
Parent terms: is a negative regulation of heart contraction; is a negative regulation of striated muscle contraction; is a regulation of cardiac muscle contraction
Regulates: negatively regulates cardiac muscle contraction
Child terms with annotated genes: negative regulation of cardiac muscle cell contraction (2)
